Organism: Homo sapiens
Source: Harmonizome dataset GO Biological Process Annotations 2023
Set type: biological process
Association: gene-biological process associations from curated gene annotations
Measurement: association by literature curation

Genes (23):
- UBE2B (ubiquitin conjugating enzyme E2 B)
- SPRTN (SprT-like N-terminal domain)
- FAAP20 (FA core complex associated protein 20)
- USP43 (ubiquitin specific peptidase 43)
- PRIMPOL (primase and DNA directed polymerase)
- RAD18 (RAD18 E3 ubiquitin protein ligase)
- POLI (DNA polymerase iota)
- ZBTB1 (zinc finger and BTB domain containing 1)
- USP10 (ubiquitin specific peptidase 10)
- UBE2V2 (ubiquitin conjugating enzyme E2 V2)
- WDR33 (WD repeat domain 33)
- VCP (valosin containing protein)
- PCNA (proliferating cell nuclear antigen)
- TNFSF13B (TNF superfamily member 13b)
- UBE2A (ubiquitin conjugating enzyme E2 A)
- UBE2V1 (ubiquitin conjugating enzyme E2 V1)
- PARP10 (poly(ADP-ribose) polymerase family member 10)
- UBE2N (ubiquitin conjugating enzyme E2 N)
- POLN (DNA polymerase nu)
- BRCA1 (BRCA1 DNA repair associated)
- MSH2 (mutS homolog 2)
- PCLAF (PCNA clamp associated factor)
- UBE2NL (ubiquitin conjugating enzyme E2 N like (gene/pseudogene))

Gene list: postreplication repair
The conversion of DNA-damage induced single-stranded gaps into large molecular weight DNA after replication. Includes pathways that remove replication-blocking lesions in conjunction with DNA replication. (Gene Ontology, GO_0006301)
Link: http://amigo.geneontology.org/amigo/term/GO_0006301
